Fetal Diseases
Homo sapiens, Harmonizome dataset HuGE Navigator Gene-Phenotype Associations

Set type: phenotype
Association: gene-phenotype associations by automated GWAS curation
Measurement: genetic association by text-mining

Genes (149):
ACE, ADH1B, ADH1C, ADRB2, APOE, CBS, CBY1, CCL2, CCL3, CCL8, CCND1, CD14, CDKAL1, CDKN2A, CDKN2B, CFTR, COL1A1, COL1A2, COL3A1, COL5A1, COL5A2, CRH, CRHBP, CRHR1, CRHR2,
CRP, CTLA4, CXCL8, CXCR1, CYP19A1, CYP1A1, CYP2D6, DHFR, EDN2, EPHX1, EPHX2, F2, F5, F7, FAS, FASLG, FMR1, GSTP1, GSTT1, HADHA, HBA1, HBB, HHEX, HLA-DRB3, HLA-DRB4,
HLA-G, HSD11B1, HSPA14, HSPA1A, HSPA1B, HSPA1L, HSPA4, HSPA6, IFNG, IGF1, IGF2BP2, IGFBP3, IL10, IL10RA, IL10RB, IL13, IL15, IL18, IL1A, IL1B, IL1R1, IL1R2, IL1RAP, IL1RN, IL2,
IL2RA, IL2RB, IL4, IL4R, IL5, IL6, IL6R, KCNJ11, KL, LST1, MBL2, MMP1, MMP2, MMP3, MMP8, MMP9, MTHFD1, MTHFR, NAT1, NAT2, NFKB1, NFKB2, NFKBIA, NFKBIB, NFKBIE,
NOD2, NOS3, NR3C1, PAFAH1B1, PGR, PGRMC1, PGRMC2, PKHD1, PLA2G4A, PLAT, POMC, PON1, PON2, PTCRA, PTGER2, PTGER3, PTGES, PTGFR, PTGS1, PTGS2, PTPN22, RHD, SCGB1A1, SCNN1A, SERPINE1,
SERPINH1, SLC23A1, SLC30A8, SLC6A4, TCF7L2, TCN2, TGFB1, TIMP3, TIMP4, TLR2, TLR3, TLR4, TLR7, TLR8, TLR9, TNF, TNFRSF1A, TNFRSF1B, TRAF2, TREM1, TSHR, UGT1A1, VDR, VEGFA
